Organism: Homo sapiens
Source: DisGeNET, curated associations
Class: Neoplastic Process

Associated genes (14):
- TP53 (tumor protein p53): score 0.51; CTD; 1 papers
- CSF2 (colony stimulating factor 2): score 0.30; CTD; 1 papers
- GSTP1 (glutathione S-transferase pi 1): score 0.30; CTD; 1 papers
- IFNG (interferon gamma): score 0.30; CTD; 1 papers
- MCL1 (MCL1 apoptosis regulator, BCL2 family member): score 0.30; CTD; 1 papers
- NF1 (neurofibromin 1): score 0.30; CTD; 1 papers
- PAX3 (paired box 3): score 0.30; CTD; 1 papers
- PIK3CA (phosphatidylinositol-4,5-bisphosphate 3-kinase catalytic subunit alpha): score 0.30; CTD; 1 papers
- SMARCA4 (SWI/SNF related BAF chromatin remodeling complex subunit ATPase 4): score 0.30; CTD; 1 papers
- SOX2 (SRY-box transcription factor 2): score 0.30; CTD; 1 papers
- TNF (tumor necrosis factor): score 0.30; CTD; 4 papers
- PRAME (PRAME nuclear receptor transcriptional regulator): score 0.30; CTD; 1 papers
- MAML3 (mastermind like transcriptional coactivator 3): score 0.30; CTD; 1 papers
- ZNF667-AS1 (ZNF667 antisense RNA 1): score 0.30; CTD; 1 papers

Disease: Sarcoma, Spindle Cell
UMLS: C0205945
